Organism: Drosophila melanogaster
Source: Alliance of Genome Resources disease annotations
Evidence codes: IEA electronic annotation

Associated genes (1):
- CG32069 (uncharacterized protein): implicated via orthology, IEA based on IER3IP1 (Hsa)

Disease: microcephaly, epilepsy, and diabetes syndrome 1
A microcephaly, epilepsy, and diabetes syndrome that has material basis in homozygous or compound heterozygous mutation in the IER3IP1 gene on chromosome 18q21.
Identifier: DOID:0070830
Synonyms: IER3IP1-RELATED CONDITION; MEDS1
Parent terms: is a microcephaly, epilepsy, and diabetes syndrome
